# immunodeficiency 48

Organism: Rattus norvegicus
Source: Alliance of Genome Resources disease annotations
Evidence codes: IEA electronic annotation

A T cell deficiency characterized by a selective T cell defect where circulating T cells exclusively express CD4, CD3, and T-cell receptor-alpha/beta and not CD8 on their surfaces that has material basis in homozygous or compound heterozygous mutation in the ZAP70 gene on chromosome 2q11.2.

Associated genes (1):
- Zap70 (zeta chain of T cell receptor associated protein kinase 70): implicated via orthology, IEA based on ZAP70 (Hsa)

Identifier: DOID:0111943
Synonyms: combined immunodeficiency due to ZAP70 deficiency; IMD48; selective T-cell defect; STCD; ZAP70-related SCID; ZAP70-related severe combined immunodeficiency
Parent terms: is a autosomal recessive disease; is a T cell deficiency; is a severe combined immunodeficiency
